Hepatic encephalopathy
Homo sapiens, Enrichr library Rare Diseases AutoRIF Gene Lists

Set type: genes associated with a disease
Resource: https://amp.pharm.mssm.edu/geneshot/

Genes (100):
AAAS ABO AFP AGA ALB APC APP AQP4 ASL ASS1 AUH AVP BAD BAX BCR BDNF BID C2 C3 C6 CA1 CA2 CA3 CASP3 CBLIF
CCL2 CCL4 CD14 CD34 CD4 CHIA CIT COIL CPM CRP DAO DBI DGUOK DST EVL F3 FAS FASLG FH FOS G6PD GAL GAN GFAP GPT
GRP HGF HMOX1 HP IDE IL10 IL18 IL6 ITCH KIT LARS1 LPO MAL MARCO MARS1 MPV17 MSN MTR MYC NODAL NOS2 OTC PCNA PDF PKHD1
POLE POLG POMC PRKN PTGS2 PTN PTS RELA REN RHO S100B SLC22A5 SLC25A13 SRC SRI STAR TAT TG TGFB1 TLE5 TLR4 TNF TSPO TTPA VIP
